L-ascorbic acid binding
Candidozyma auris, Gene Ontology annotations

Binding to L-ascorbic acid, (2R)-2-[(1S)-1,2-dihydroxyethyl]-4-hydroxy-5-oxo-2,5-dihydrofuran-3-olate; L-ascorbic acid is vitamin C and has co-factor and anti-oxidant activities in many species.

Identifier: GO:0031418
Synonyms: L-ascorbate binding; vitamin C binding
Parent terms: is a vitamin binding; is a carboxylic acid binding; is a monosaccharide binding; is a heterocyclic compound binding
Aspect: molecular function
Evidence codes: IEA electronic annotation

Genes annotated directly: enables, IEA (5):
- B9J08_003047
- B9J08_003216
- CJI97_000814
- CJI97_003119
- CJI97_003291
